Organism: Rattus norvegicus
Source: Rat Genome Database Pathway Ontology annotations
Evidence codes: ISO sequence orthology

Genes annotated directly: ISO from SMPDB (14):
- Acads
- Hadha (hydroxyacyl-CoA dehydrogenase trifunctional multienzyme complex subunit alpha)
- Cpt1a (carnitine palmitoyltransferase 1A)
- Cpt2 (carnitine palmitoyltransferase 2)
- Acadl
- Acaa2 (acetyl-CoA acyltransferase 2)
- Acadvl
- Acadm
- Hadhb (hydroxyacyl-CoA dehydrogenase trifunctional multienzyme complex subunit beta)
- Gcdh (glutaryl-CoA dehydrogenase)
- Echs1 (enoyl-CoA hydratase, short chain 1)
- Acsl1 (acyl-CoA synthetase long-chain family member 1)
- Acat1 (acetyl-CoA acetyltransferase 1)
- Acadsb

Pathway: medium chain acyl-CoA dehydrogenase deficiency pathway
An inherited condition resulting from impaired lipid metabolic pathways.
Identifier: PW:0001869
Synonyms: ACADM deficiency pathway; MCADH deficiency pathway; medium-chain acyl-CoA dehydrogenase deficiency pathway
Parent terms: is a inborn error of lipid metabolism pathway
